biliary tract benign neoplasm
Homo sapiens, Rat Genome Database disease ontology annotations

A hepatobiliary benign neoplasm located in the biliary tract.

Identifier: DOID:0050625
Synonyms: biliary tract neoplasms; extrahepatic bile duct neoplasm; neoplasm of extrahepatic bile ducts; tumor of the extrahepatic bile duct
Parent terms: is a hepatobiliary benign neoplasm; is a biliary tract disease
Child terms with annotated genes: common bile duct neoplasm (8); Bile Duct Neoplasms (2438)
Further genes annotated only to more specific terms: 2426
Evidence codes: EXP inferred from experiment; IDA direct assay; IEP expression pattern; IMP mutant phenotype

Genes annotated directly (14):
- ALB (albumin): disease progression, IDA PMID:20358256
- CTPS1 (CTP synthase 1): IEP PMID:12819026
- ELF3 (E74 like ETS transcription factor 3): EXP from CTD PMID:26258846
- FASLG (Fas ligand): IEP PMID:15138553; IEP PMID:15287856
- FGFR2 (fibroblast growth factor receptor 2): EXP from CTD PMID:40307985
- HGF (hepatocyte growth factor): IEP PMID:12819026
- IL4 (interleukin 4): IMP PMID:18798553
- IL6 (interleukin 6): IEP PMID:18159174
- MDM2 (MDM2 proto-oncogene): IEP PMID:16505435
- MTAP (methylthioadenosine phosphorylase): IDA PMID:16373701
- MUC1 (mucin 1, cell surface associated): IDA PMID:19129927
- MUC4 (mucin 4, cell surface associated): IEP PMID:18475301
- MUC5AC (mucin 5AC, oligomeric mucus/gel-forming): disease progression, IEP PMID:18475301
- PRKACB (protein kinase cAMP-activated catalytic subunit beta): EXP from CTD PMID:26258846
